# Lymphoblastoid BTO:0000773 X128.126 HM33.GM11919

Organism: Homo sapiens
Source: Enrichr library ProteomicsDB 2020
Set type: proteins with high abundance in a cell line or tissue by mass spectrometry
Resource: https://www.proteomicsdb.org/

Genes (662):
STX12 SUZ12 NDEL1 TTN METTL5 ZNF598 NAA10 FCER1G LRWD1 COX7A2L METTL8 CPSF6 ARFGAP3 PRMT2IP PPP4R3B POLE DDX18 INTS2 C19orf53 LAMP3 DCTN6 RIF1 ZDHHC5 WDR82 OTUD7B
RRS1 ASH2L USP7 CSNK1E UBE2M SMARCB1 COPS7A GTF2F1 TIFA GSDMD RPAP1 CEP350 SIK2 PRRC2C ACTR1B C1orf35 SBNO1 TRMT1L STX4 ARHGAP39 TBCK STARD13 SLIT1 UBE2E3 TRAPPC11
CSNK2A2 MRPL48 CYBA POLI PLXNA2 FBXO7 ADH6 DDX46 MFAP1 RGL2 ETS1 NUSAP1 RBM6 EXOSC9 LGALS9 NOL6 GMPPB NDUFB5 ALKBH1 BCAR3 ZNF318 SLX9 STK4 CEP43 PSMG1
NDOR1 SP100 SNX14 MAT2B SLC25A12 RAD17 URI1 TAF3 NFATC2 WBP4 GTPBP3 AMPD3 TMCC3 CYTIP PDYN CYB561A3 TBL2 SCAF11 TNRC6C RTEL1 LRSAM1 STK38L NOB1 MRPS9 RRM2
HDDC2 CCDC124 HLA-DMA BET1L DDX54 DIDO1 FAAP100 ATP8B3 SETDB1 TRIM5 MAST3 DHRS1 TMED8 TMEM167A SMARCC2 CD2AP RAB5A CLPTM1L SLC7A6OS SLC25A19 NUFIP2 UPF3B DLGAP5 THOC1 WIPI2
JAK1 IGHA2 THOC5 SMAD4 NFYA DNAJC9 MICAL1 MRPL1 TTC21B MPG IAH1 ARFGEF2 PDHB TRAPPC5 RAB33A VHL AIP BCOR TPCN1 PDXP ZC3H14 UTP20 GTPBP4 ZC3H15 SYNRG
PACS1 GTSE1 TACC1 TNIP1 ZBTB2 COG4 PARP14 CUL2 GCA UPF1 DIS3L2 DENND1C XTBD1 LGMN BRD4 UQCRQ MOB3A HSDL2 TRIP12 TMEM208 EMG1 VAMP5 BTK SON PPP4R2
PTCD3 CSNK1D AP5Z1 MED23 WDR33 CIRBP KIF7 DKC1 XAB2 ANKRD17 CSPP1 ARHGAP30 PCYT2 HLA-DRB5 PTGR2 PRPF31 C3orf38 RASSF5 C6orf47 SART1 CCNDBP1 NCAPD2 CPSF2 TIMM21 FKBP15
MTX1 GOLGA2 RBM15 SMARCD2 PPIG SLC39A11 USP40 GPR107 UTP14A SLC16A10 TNFSF11 AP2A1 MEF2D PRKD3 PCM1 HLA-DOB EVI5 CORO2A KCNN4 HLA-DMB FARS2 KDM4B IDH3G MKI67 DDX28
LYST CLIC6 TMEM209 PTPMT1 AAGAB VCPIP1 BDH2 LIG1 MAN1A2 SCAI KDM6A RAB4A CWC27 PPP3CB PCID2 REST SLC9A7 USP18 GABARAPL2 FBXW11 TIMM44 MSH3 SRRM2 BIRC6 C2orf69
PNPLA4 FASTKD1 EMC10 EIF2AK3 AK6 SARS2 IRGQ TNRC18 MT-ND3 DEK ATP2B3 TRAPPC12 ADPRS RACGAP1 FBXO11 MNDA CYB5R4 PRKRA NFKB2 BCL2L13 NUF2 MRPL23 RHOT1 BLK CAPN7
SREBF2 DIAPH2 PHF12 SEC23B SAFB2 MMAA MARCHF6 MGLL RABGEF1 SMARCE1 POLE3 TASP1 SETD1A GPHN UEVLD ZNF706 IPO8 TOPAZ1 MRPL39 RRN3 CIAO1 UTP18 UFD1 APC MTIF2
METTL17 RBPJ TDRD7 TRAPPC6B REEP4 MRPL21 PALM2AKAP2 TCIRG1 TMA16 HDAC6 FAM124A DVL2 MRPL2 STAU2 BCAR1 MDC1 GGA2 COPB1 MLH1 DCAKD TRMT6 POLR1F AAMP ITGB8 ARID1B
TOMM5 SNF8 GTF2IRD1 MIER1 ZCCHC9 PTPRCAP BRIX1 PLEKHO1 SRBD1 NCBP1 KGD4 BCL7A MCAT ZNF891 RMI1 USO1 ZC3H8 IMP3 MARK3 NDUFS3 CHAC2 ANKIB1 RAB27A H6PD APOBEC3F
THG1L NRAS PREPL RNMT AKAP17A CASC3 CRACR2A E2F4 AGFG2 LCLAT1 TRADD BAP18 ADAT1 AGAP3 TRIP4 POLR3B DCTN5 NUP205 ARL2 TYK2 ECHDC1 PDS5B PITPNA TOE1 GALK2
SNRPB CBFA2T2 GNAO1 ZWILCH GTF3A RRP8 MBD3 MAN1A1 STARD9 NOC3L MARK2 ATAD2 ATPAF1 VPS4B RPRD1A DHX37 NCBP2 COMMD1 HPS5 LRRFIP1 TOMM70 YIPF5 TBC1D2B VARS2 ZNF622
CDS2 ZNF384 EDC4 PLCL2 TSG101 RAP2B NDUFAF4 CLP1 PFN3 SEMA4A CTU1 MANSC1 PHKA2 ZNF668 UNC119 WDR26 TPR NAA20 MFF ELP6 EXOSC6 MRPL41 TRRAP HERC5 GNL2
NFKBIE GNB3 PLSCR3 CWF19L2 RAB35 SCIMP ANKRD44 CHMP2B LIPE TNFAIP8 UBA3 PPP1R12B SPP2 BLNK NDUFB6 ATP11C UBXN4 CLDND1 RAB33B DCTN3 RBMX2 NLE1 RAB8B NUDT18 TMC8
PIK3R4 BARD1 RBM5 WDR3 ANKRD52 ACAP1 UTP11 NUDT16 DNM2 AKT2 YTHDF2 INPP5D ACTR5 PTER NSRP1 GLA COMMD8 TSR1 IFI35 RHBDD2 HNRNPA0 SNX25 ERCC5 USP15 CNOT7
MTMR6 NSMCE4A DHX16 NMNAT1 TTC39C POLR1E RAD1 MRPL49 CERS4 LSM14A TCF20 TTF1 ZC3H4 NOC4L CDC73 RABEP2 SETX MOSPD2 PPCDC REL MRE11 CYP20A1 APPL1 PPP4C UBTF
ABCF3 ITGAL CKAP5 LARP6 MITD1 NME7 CWC22 SH3BP4 RIOK1 AMOT TBX3 CENPV SMARCAL1 MORF4L2 UGGT1 JUND RRP7A ITGB7 POLD3 HUS1 ALG11 HDHD2 PPP4R1 LMTK2 REPS1
DBT MAP7D1 DNMBP CHD1L PPM1B INSR DCK USP34 TOR1AIP1 NAT1 ORC6 GPR183 KCTD5 PUDP OSGEPL1 MRPS21 MKRN2 SLAIN1 SCFD1 SEH1L RNGTT RNF146 EPC1 CCDC86 SENP6
ATAD3B RANGAP1 KIF5A SLC43A3 TGS1 FRMD8 SWAP70 UBE2R2 FNBP4 DNAJB14 EIF4G2 RPS6KB2 C1orf174 TBC1D10A RBM26 EVI2B MRPS22 GINS2 NDC80 ECE2 RLF YTHDF1 MTDH TUT1 ING1
PPCS DNAJC21 CR2 TCHH AP4E1 EPM2AIP1 DIMT1 SMC4 POLB CCDC25 MT-ND1 MTFR1 WAPL NOL8 ARL1 RWDD1 EMC2 MRPS18A RABGAP1L NFKB1 NSDHL XPO6 MRPL45 MYH11 CEND1
ZCCHC7 RGS19 SLC25A46 NDUFA9 ZBTB11 CTDP1 THUMPD1 PIK3C3 NUDT1 AHDC1 EYA3 CYSTM1 LILRB1 PHF21A DNAJC1 DDX24 DNAJA3 PSMG3 PRKAR2A ARFGAP2 USP4 PDS5A PSMC1 EIF2B5 MTHFR
ALMS1 MIEN1 CALCOCO1 EFTUD2 SIT1 GPKOW RGS3 SRSF4 POLRMT MRPL37 COX18 MRPL35 MVD SRRT RAB3GAP1 NUP107 RWDD2B CDK5RAP1 KDM4C LATS1 TRERF1 MTMR14 IKZF3 RCSD1 SFT2D2
RRP1 FBXO6 CDK12 NXF1 MTF2 PDE6D MT-ND4 RAB4B CASZ1 CHCHD7 ERI3 PLEKHD1
